Gene set: Proteinuria
Species: Homo sapiens
Database: Harmonizome dataset DISEASES Curated Gene-Disease Association Evidence Scores 2025
Set type: disease
Association: gene-disease associations by integrating evidence from manual literature curation
Measurement: association by literature curation

Genes (7):
LAMB2, NPHS2, NPHS1, PLCE1, WT1, PIGA, PIGT
